GO0055093 response to hyperoxia
Rattus norvegicus, miEAA, miRWalk GO mature

microRNAs (18):
- rno-miR-145-5p
- rno-miR-290
- rno-miR-292-5p
- rno-miR-125a-5p
- rno-miR-338-3p
- rno-let-7d-5p
- rno-miR-376b-5p
- rno-miR-30a-5p
- rno-miR-30e-5p
- rno-miR-664-3p
- rno-miR-132-3p
- rno-miR-29b-3p
- rno-miR-30b-5p
- rno-miR-124-3p
- rno-miR-208a-3p
- rno-miR-30d-5p
- rno-miR-30c-5p
- rno-miR-134-5p
